GO term: dopamine:sodium symporter activity
Species: Drosophila melanogaster
Database: Gene Ontology annotations
Description: Enables the transfer of a solute or solutes from one side of a membrane to the other according to the reaction: dopamine(out) + Na+(out) + Cl-(out)= dopamine(in) + Na+(in) + Cl-(in).
Identifier: GO:0005330
Synonyms: dopamine transmembrane transporter activity; dopamine:sodium:chloride symporter activity; sodium/dopamine symporter activity
Parent terms: is a monoamine transmembrane transporter activity; is a sodium:chloride symporter activity
Aspect: molecular function
Evidence codes: IBA biological aspect of ancestor; IDA direct assay

Genes annotated directly (1):
- DAT (Dopamine transporter): enables, IDA PMID:11125028; IDA PMID:12606774; IBA
